# glycoprotein catabolic process

Organism: Sus scrofa
Source: Gene Ontology annotations
Aspect: biological process
Evidence codes: IBA biological aspect of ancestor; IEA electronic annotation; ISS sequence or structural similarity

The chemical reactions and pathways resulting in the breakdown of a glycoprotein, a protein that contains covalently bound glycose (i.e. monosaccharide) residues; the glycose occurs most commonly as oligosaccharide or fairly small polysaccharide but occasionally as monosaccharide.

Genes annotated directly (2):
- NGLY1 (N-glycanase 1): involved in, IEA; IBA
- MAN2B2 (mannosidase alpha class 2B member 2): involved in, IEA; ISS

Genes annotated directly: involved in, IBA (7):
A0A286ZW56 A0A287AB25 F1RI37 FBXO17 FBXO44 MANBA NCCRP1

Genes annotated directly: involved in, IEA (6):
MAN2B1, NEU2, GLB1, EDEM3, NEU4, STT3B

Further genes annotated to more specific terms (21):
ADAMTS12, ADAMTS20, ADAMTS4, CTSV, EDEM2, GALNS, GNS, GPC1, GUSB, HEXA, HGSNAT, HPSE, HYAL1, HYAL4, IDS, LOC100154844, MMP12, NAGLU, SGSH, SULF1, SULF2

Identifier: GO:0006516
Synonyms: glycoprotein breakdown; glycoprotein catabolism; glycoprotein degradation
Parent terms: is a glycoprotein metabolic process; is a protein catabolic process; is a carbohydrate derivative catabolic process
Child terms with annotated genes: proteoglycan catabolic process (19); elastin catabolic process (2); ubiquitin-dependent glycoprotein ERAD pathway (2)
